# DLGAP5

Organism: Homo sapiens
Source: Harmonizome dataset Pathway Commons Protein-Protein Interactions
Set type: interacting protein
Association: protein-protein associations from low-throughput or high-throughput protein-protein interaction data
Measurement: association by data aggregation

discs, large (Drosophila) homolog-associated protein 5.  (NCBI Entrez Gene Database, 9787)

Genes (10):
- TRAF2 (TNF receptor associated factor 2)
- APP (amyloid beta precursor protein)
- AURKA (aurora kinase A)
- CDK1 (cyclin dependent kinase 1)
- TRIM37 (tripartite motif containing 37)
- FBXO7 (F-box protein 7)
- UBC (ubiquitin C)
- CDK2 (cyclin dependent kinase 2)
- SUMO2 (small ubiquitin like modifier 2)
- BTRC (beta-transducin repeat containing E3 ubiquitin protein ligase)

Link: http://www.ncbi.nlm.nih.gov/gene/9787
